Organism: Homo sapiens
Source: ChEA3 tissue library, ovary
Content: genes co-expressed with the factor in samples of this tissue

Co-expressed genes (300):
IQSEC1, SH3D19, MTMR12, RP11-486G15.1, VPS41, CCT6A, SCIMP, RAB35, ZNF112, SF3A3P1, RPL23AP23, RP11-667K14.8, RP11-10L12.2, HFE, ACSM6, DROSHA, HMBOX1, PTPN2P1, KDM2A, DOCK10, CDK11A, OR4A45P, CLIP2, INTS6P1, ODCP,
GLULP4, JKAMPP1, ATG7, RP11-75L1.2, AP2A1, RP11-12A20.10, EEF1GP6, PNKDP1, PRELID1P2, CCDC140, POM121L10P, IGLV3-32, RP11-831F12.3, RP11-561N12.8, RNF215, MTND6P18, RP11-452D2.1, RP11-307N16.6, AF196972.4, RP3-467N11.2, KCTD9P2, RPL10P5, RP11-537I16.2, AL772307.1, BMP2KL,
KCNA1, RP11-123J14.4, RP11-420J11.1, RP11-54I5.1, RP11-231N9.1, GS1-164F24.1, YBX2P1, ASS1P2, LIPF, RP11-204C16.4, MUC5AC, CLEC4D, MPIG6B, DDX59, RP11-51O6.1, CTB-162E12.1, RP3-323K23.3, AC090453.1, EIF4BP9, EDNRA, NCAPD3, NPM1P38, AC002543.2, AC018804.6, RP5-875O13.7,
CTB-75G16.1, ALG1L15P, FES, ACVRL1, MMEL1, LTBP2, GJA9, BDP1, ANKRD39, NFAT5, RPS10P16, ASPA, SFTPA2, CD209, LRRC43, ZDHHC8BP, TPI1P3, TRA2A, OR10V3P, CTD-2574D22.6, RP11-468E2.6, GDI2P2, ZNF767P, CD84, OR10J6P,
KRT8P49, RP11-701H24.9, SPRN, USP17L8, UGDH, PPIAP7, RP11-347C18.4, RP11-713C19.2, ZNF969P, HSP90AB2P, MIER2, UNGP1, BTBD3, POLR3D, SPATA2P1, NDUFB4, ZNF135, RP11-248J23.7, RNF2, ACTG1P10, ADAT1, COLEC12, MS4A7, MYL3, CEP112,
BAG4, UBE4B, RP4-591B8.2, JADE2, TBC1D3I, MMP12, GPR79P, RP4-559A3.7, CROCCP3, ADGRE5, KCNJ15, PATZ1, UTP14A, OPN1MW2, DHRS12, RBPJL, RASA3, SLC39A6, DNAJC28, RLIMP1, PRKG1, OPN1LW, CTRC, PPTC7, RP11-574K11.31,
EP400P1, MAP3K3, GLT8D2, SLC4A1, DPY19L1P2, ZNF200, LGMNP1, SIGLEC18P, SCUBE2, SMARCB1, GTF2IP1, MYLKP1, AC092610.12, HTRA3, EFHD2, OTUD7B, RPL15P3, FIP1L1, HSFX1, INPP5K, PRSS46P, L34079.2, CRY2, CTD-2319I12.10, IQCH,
SBNO2, DNM1P34, RPL7P12, SNED1, OTOR, RP11-1094M14.7, TMF1, FAM169BP, PNPLA8, YPEL5P2, CDK5RAP2, GAB2, CASP9, GPR85, NRP1, AC129778.2, BCRP7, MAGEA8, AP000687.1, GAL3ST2, ZNF671, PMS2P11, DXO, FAM8A4P, TNRC18P1,
RP1-241P17.4, AL023875.1, RP11-325P15.1, PCLO, DYRK1A, RP11-566K11.2, ENTPD4, MCOLN1, RPS6KC1, P4HTM, TCP10L2, ATP1B2, RP11-267M23.6, RGL4, PYCR2, TLK2P1, SF1, ANKFY1, IL17RA, ABCF1, TRBV12-3, DNAJC9, KRT18P29, RP11-616K22.1, OSTF1P1,
FNDC1, PNCK, EIF4EP3, MYOM3, MX2, PAX1, GS1-115G20.2, CLK2, ASNSP6, TRAPPC9, RP1-128M12.3, TUT7, BMP8A, KDM2B, HS1BP3, FCHSD2, ASIC2, C3AR1, TLK2, VPS52, ATL3, CTF1, RPL29P7, ABR, FAM231D,
RPL21P44, LMCD1, ARHGEF9, RPP14, SH3GL1P2, CD164L2, CDH5, ANGPT2, SLC37A2, ARHGEF15, AC064850.4, SCARA5, PPM1M, RP11-103C3.2, FAM120A2P, ISM1, HNRNPA1P70, FNBP4, AC027682.1, PKDREJ, RBMS1P1, NAV1, ZFP91-CNTF, WBP2NL, RCN3,
GID4, IL18BP, CCDC157, CEACAM1, FHIP2B, DNAJC19P9, ABCF3, ARL10, CTB-10G5.1, C2CD3, MTMR9LP, SAMD12, CSNK1G3, AOC4P, RPL7AP8, IL17A, MYCBPAP, EMSY, PAAF1, TPM3P6, RP11-428F18.2, OAZ1, SDCBP2P1, CPSF4, CMAHP

Transcription factor: ZBTB7A (zinc finger and BTB domain containing 7A)
